# generalized dystonia

Organism: Homo sapiens
Source: DISEASES (Jensen lab), knowledge channel; confidence from 1 to 5

A dystonia that affects most or all of the body.

Genes annotated directly (1):
- THAP1 (THAP domain containing 1): confidence 5, MedlinePlus

Identifier: DOID:0050835
Synonyms: fragments of torsion dystonia; idiopathic familial dystonia; idiopathic non-familial dystonia; symptomatic torsion dystonia
Parent terms: is a dystonia
Child terms with annotated genes: Dystonia Musculorum Deformans (1)
